Organism: Rattus norvegicus
Source: Gene Ontology annotations
Aspect: molecular function
Evidence codes: IEA electronic annotation; ISO sequence orthology; ISS sequence or structural similarity

Genes annotated directly (1):
- Galk2 (galactokinase 2): enables, IEA; ISS; ISO

GO term: N-acetylgalactosamine kinase activity
Catalysis of the reaction: ATP + N-acetyl-D-galactosamine = ADP + N-acetyl-alpha-D-galactosamine 1-phosphate.
Identifier: GO:0033858
Parent terms: is a phosphotransferase activity, alcohol group as acceptor; is a carbohydrate kinase activity
